# ENDOVE SYNDROME, LIMB-BRAIN TYPE

Organism: Homo sapiens
Source: Rat Genome Database disease ontology annotations
Evidence codes: IAGP association of genotype and phenotype

This is a disease characterized by marked mesomelic shortening of the lower limbs due to severe hypoplasia of the tibia and fibula. The talus is absent and foot bones are rudimentary. Hands have four short, malformed fingers, and nails are absent on some fingers. In addition, there is cerebellar aplasia with hypoplasia of the brain stem.

Genes annotated directly (1):
- EN1 (engrailed homeobox 1): IAGP from ClinVar; IAGP from OMIM

Identifier: DOID:9000530
Synonyms: EN1 SYNDROME; ENDOVESLB; Limb-brain ENDOVE syndrome; MESOMELIA OF LOWER EXTREMITIES WITH HAND, FOOT, AND BRAIN ANOMALIES; MLEHFB
Parent terms: is a Neurodevelopmental Disorders; is a Congenital Limb Deformities
